Curated Gene Ontology annotations of one organism
Evidence codes: ISS sequence or structural similarity

host cell mitochondrial outer membrane (cellular component, GO:0044193)
- Q9J7Z2 (RNA-directed RNA polymerase): located in, ISS

Organism: Pariacoto virus
